# muscular dystrophy-dystroglycanopathy type B4

Organism: Rattus norvegicus
Source: Rat Genome Database disease ontology annotations
Evidence codes: ISO sequence orthology

A muscular dystrophy-dystroglycanopathy type B characterized by muscular dystropy resulting from impaired glycosylation of dystroglycan in the absence of intellectual impairment that has material basis in homozygous or compound heterozygous mutation in the FKTN gene on chromosome 9q31.2.

Genes annotated directly (1):
- Fktn (fukutin): ISO from OMIM; ISO from ClinVar PMID:10545611

Identifier: DOID:0112379
Synonyms: congenital muscular dystrophy-dystroglycanopathy without impaired intellectual development, type B4; congenital muscular dystrophy, FKTN-related; MDDGB4; MUSCULAR DYSTROPHY-DYSTROGLYCANOPATHY (CONGENITAL WITHOUT INTELLECTUAL DISABILITY), TYPE B4; muscular dystrophy-dystroglycanopathy (congenital without mental retardation), type B, 4
Parent terms: is a autosomal recessive disease; is a muscular dystrophy-dystroglycanopathy type B
